PMC6428271-pone.0213813.s007.xlsx-LPS Significant PPIs-node2 IRF6
Homo sapiens, Enrichr library Rummagene transcription factors

Study: PMC6428271
Set type: gene sets mined from supplementary tables of open-access papers
Resource: https://rummagene.com/

Genes (89):
- A2M (alpha-2-macroglobulin)
- ACTC1 (actin alpha cardiac muscle 1)
- ACTN4 (actinin alpha 4)
- ALDOA (aldolase, fructose-bisphosphate A)
- ALDOC (aldolase, fructose-bisphosphate C)
- ANXA2 (annexin A2)
- ANXA2P2 (annexin A2 pseudogene 2)
- APOA1 (apolipoprotein A1)
- ATP5F1B (ATP synthase F1 subunit beta)
- CACYBP (calcyclin binding protein)
- CALR (calreticulin)
- CAPG (capping actin protein, gelsolin like)
- CAPZA1 (capping actin protein of muscle Z-line subunit alpha 1)
- CCT6A (chaperonin containing TCP1 subunit 6A)
- CCT7 (chaperonin containing TCP1 subunit 7)
- CCT8 (chaperonin containing TCP1 subunit 8)
- CLIC1 (CLIC family member 1)
- CORO1A (coronin 1A)
- EIF4A1 (eukaryotic translation initiation factor 4A1)
- ENO1 (enolase 1)
- GAPDH (glyceraldehyde-3-phosphate dehydrogenase)
- GSTO1 (glutathione S-transferase omega 1)
- H1-2 (H1.2 linker histone, cluster member)
- H1-4 (H1.4 linker histone, cluster member)
- H2AC4 (H2A clustered histone 4)
- H2AC8 (H2A clustered histone 8)
- H2BC13 (H2B clustered histone 13)
- HAT1 (histone acetyltransferase 1)
- HMGB1 (high mobility group box 1)
- HNRNPK (heterogeneous nuclear ribonucleoprotein K)
- HSP90AA1 (heat shock protein 90 alpha family class A member 1)
- HSP90AA4P (heat shock protein 90 alpha family class A member 4, pseudogene)
- HSP90B1 (heat shock protein 90 beta family member 1)
- HSP90B2P (heat shock protein 90 beta family member 2, pseudogene)
- HSPA5 (heat shock protein family A (Hsp70) member 5)
- HSPA9 (heat shock protein family A (Hsp70) member 9)
- HSPB1 (heat shock protein family B (small) member 1)
- HSPD1 (heat shock protein family D (Hsp60) member 1)
- HSPE1 (heat shock protein family E (Hsp10) member 1)
- MDH2 (malate dehydrogenase 2)
- MIF (macrophage migration inhibitory factor)
- MSN (moesin)
- NME1-NME2 (NME1-NME2 readthrough)
- NME2 (NME/NM23 nucleoside diphosphate kinase 2)
- NME2P1 (NME2 pseudogene 1)
- NUCLEOLIN (nucleolin multifunctional protein)
- P4HB (prolyl 4-hydroxylase subunit beta)
- PCBP1 (poly(rC) binding protein 1)
- PDIA6 (protein disulfide isomerase family A member 6)
- PGAM1 (phosphoglycerate mutase 1)
- PGAM4 (phosphoglycerate mutase family member 4)
- PGD (phosphogluconate dehydrogenase)
- PKM (pyruvate kinase M1/2)
- PPIB (peptidylprolyl isomerase B)
- PRDX6 (peroxiredoxin 6)
- PSMD3 (proteasome 26S subunit, non-ATPase 3)
- RPL13A (ribosomal protein L13a)
- RPL14 (ribosomal protein L14)
- RPL23 (ribosomal protein L23)
- RPL27 (ribosomal protein L27)
- RPL28 (ribosomal protein L28)
- RPL34 (ribosomal protein L34)
- RPL36 (ribosomal protein L36)
- RPL4 (ribosomal protein L4)
- RPL5 (ribosomal protein L5)
- RPL6 (ribosomal protein L6)
- RPS26 (ribosomal protein S26)
- RPS26P11 (ribosomal protein S26 pseudogene 11)
- RPS3A (ribosomal protein S3A)
- S100A11 (S100 calcium binding protein A11)
- SET (SET nuclear proto-oncogene)
- SETSIP (SET like protein)
- SLC25A5 (solute carrier family 25 member 5)
- SNRPD3 (small nuclear ribonucleoprotein D3 polypeptide)
- SUB1 (SUB1 regulator of transcription)
- SYNCRIP (synaptotagmin binding cytoplasmic RNA interacting protein)
- TAGLN2 (transgelin 2)
- TALDO1 (transaldolase 1)
- TF (transferrin)
- TKT (transketolase)
- TMSB4X (thymosin beta 4 X-linked)
- TPI1 (triosephosphate isomerase 1)
- TUBA1B (tubulin alpha 1b)
- TUBA4A (tubulin alpha 4a)
- TUBB (tubulin beta class I)
- TUBB4B (tubulin beta 4B class IVb)
- TXN (thioredoxin)
- VCP (valosin containing protein)
- YWHAE (tyrosine 3-monooxygenase/tryptophan 5-monooxygenase activation protein epsilon)
